Gene set: FAM222B
Species: Homo sapiens
Database: Harmonizome dataset Pathway Commons Protein-Protein Interactions
Description: family with sequence similarity 222, member B.  (NCBI Entrez Gene Database, 55731)
Link: http://www.ncbi.nlm.nih.gov/gene/55731
Set type: interacting protein
Association: protein-protein associations from low-throughput or high-throughput protein-protein interaction data
Measurement: association by data aggregation

Genes (23):
- RANBP2 (RAN binding protein 2)
- CCP110 (centriolar coiled-coil protein 110)
- KPNB1 (karyopherin subunit beta 1)
- SHANK2 (SH3 and multiple ankyrin repeat domains 2)
- NRF1 (nuclear respiratory factor 1)
- TLE3 (TLE family member 3, transcriptional corepressor)
- OBI1 (ORC ubiquitin ligase 1)
- WDCP (WD repeat and coiled coil containing)
- CEP97 (centrosomal protein 97)
- PASK (PAS domain containing serine/threonine kinase)
- TRPS1 (transcriptional repressor GATA binding 1)
- RANGAP1 (Ran GTPase activating protein 1)
- CNOT12 (CCR4-NOT transcription complex subunit 12)
- UBAP2L (ubiquitin associated protein 2 like)
- BACH1 (BTB domain and CNC homolog 1)
- PKM (pyruvate kinase M1/2)
- FAM222A (family with sequence similarity 222 member A)
- CNOT2 (CCR4-NOT transcription complex subunit 2)
- NLK (nemo like kinase)
- CNOT11 (CCR4-NOT transcription complex subunit 11)
- CNOT3 (CCR4-NOT transcription complex subunit 3)
- SMAD4 (SMAD family member 4)
- SKI (SKI proto-oncogene)
